# NEK7 (NIMA related kinase 7)

Organism: Homo sapiens
Source: KEA3, STRING.bind library
Content: physical partners from STRING

Interacting proteins (35):
ALS2, CDC27, DNAJC1, DNAJC2, EML4, HECTD4, HERC1, HERC2, MAD2L1, NEK1, NEK10, NEK11, NEK3, NEK4, NEK5, NEK8, NEK9, NLRP3, P4HA2, P4HB, RACK1, RCBTB1, RCBTB2, RCC1, RCC1L,
RCCD1, RGS2, RPGR, SCYL1, SERGEF, SFRP4, STKLD1, TMTC4, WDR31, ZZEF1
